ZGLP1 (zinc finger GATA like protein 1)
Homo sapiens, ChEA3 tissue library, osteoblast

Content: genes co-expressed with the factor in samples of this tissue

Co-expressed genes (300):
NSUN5P1, MST1P2, RHBDF1, ZNF692, SNRNP70, CCDC154, TNK2, LIME1, KIFC2, FADS3, MICALL2, SPPL2B, D2HGDH, ZFTRAF1, SH2B1, GLI4, AC234582.1, MAPK8IP3, FAM193B, SGSM3, YJEFN3, TEPSIN, TEN1-CDK3, IDUA, ZNF316,
GBA1LP, WASH6P, MAMDC4, DMWD, EME2, CLDN15, HAGHL, VARS2, CCDC78, HDAC10, RP4-583P15.15, PKD1P1, CDK5RAP3, DNASE1L2, WASH2P, DTX3, STX16, AKAP17A, CPT1B, CLK2, PILRB, AP1G2, NPIPA1, MST1, PRELID3A,
RECQL5, LENG8, LMNTD2, MZF1, TUBGCP6, ZNF862, SLC12A4, ZNF276, RSRP1, FAM156A, FLYWCH1, PLXNB2, MAN2C1, AP000347.4, NXF1, RP11-5A19.5, RABL2B, INPPL1, CLCN7, NEURL4, NBR2, YJU2B, SPTBN5, AP000347.2, ARMH1,
LCAT, TBC1D3L, NPDC1, ASIC3, TAFAZZIN, MRNIP, LPAR2, DMPK, LEMD2, ZNF767P, ACAD10, PAQR6, IKBKB, INF2, HSF4, HERC2P3, CHKB, MAST2, PRICKLE4, RHBDL1, SYNGAP1, TRPV1, LZTR1, AGAP6, PLK3,
HCN3, ANKRD13D, FAM229A, APBB3, PKD1P6, TAF1C, SLC75A1, TMEM63A, DYNLT4, DXO, NAT9, CBARP, MADCAM1, TMEM259, CALCOCO1, FHIP2B, SLC26A10P, VPS9D1, STK36, ZSWIM8, RP11-958N24.1, FBXL8, NSUN5P2, BTBD19, AJM1,
TECPR1, ACIN1, NDST2, ZBTB48, DNASE1, ENGASE, TMEM198, RP5-966M1.6, PKD1, ACAD8, CH17-5A7.1, ADAMTS13, MYL5, STK11IP, GTPBP2, HEMK1, BRICD5, NEIL1, KHNYN, CTD-2021A8.2, AGAP3, PLIN4, SIRT7, ZDHHC8, RBCK1,
INTS3, ECHDC2, RNF44, ACCS, GIGYF1, ALS2CL, MROH6, OGFOD2, SLC39A13, SERPINF2, MIB2, NISCH, ABCC10, KLHL17, RP11-206L10.2, CCNL2, LOC440461, S100A1, RP11-288E14.2, PABPC1L, PCED1A, RP4-800G7.2, MMP25, POMT2, CYTH2,
GBA2, WASH5P, ANAPC2, SNORC, TMEM175, CDK10, SIN3B, RP11-747H12.4, KHDC4, ARSA, HDAC7, HOOK2, DGKQ, CROCC, MAN2B1, MMP11, CRELD1, TMEM198B, RP11-309L24.4, ARHGAP27, KAT2A, RPL32P3, MSL1, TMEM150A, ABCC3,
GTF2IP20, KMT2B, CCDC9B, PLA2G4B, LAT, TTLL3, SH3GLB2, TMUB2, GS1-393G12.13, MBD6, CCDC159, AHSA2P, EZH1, CTD-2287O16.1, GCNA, SYNE4, SPIN2A, AC136352.3, DUSP22, RP13-104F24.3, SETD4, PLA2G6, PLXNA3, CHKB-CPT1B, MBD1,
ARGLU1, SRSF6, CATSPERQ, ANKZF1, PLPP5, AC138969.4, RCN1P2, CLASRP, FBF1, TNFRSF10B, GOLGA8S, PBX2, LTB4R, LUC7L, CYBC1, SLC38A10, THTPA, CLEC18A, CES4A, MAU2, RFNG, TP53I13, LTB4R2, ACAP3, SLC26A11,
CBLN3, RP1-241P17.4, CEL, TUBG2, ULK3, CATSPERH, PHF1, MST1L, CALML6, TYK2, U2AF1L4, ROBO3, RP4-669L17.8, SRSF5, ATXN2L, MTMR9LP, RSAD1, LLNLF-173C4.1, MOGS, RP13-104F24.1, MINK1, TMEM79, CEMP1, NBPF15, AGAP4,
TMEM129, ABCD4, TMEM94, WASH3P, ITIH4, SMPD3, LCNL1, FAM219B, FCHSD1, AGAP5, GGA3, WDR97, GABBR1, LRRC14, RP11-949J7.8, FAM157A, ATG16L2, SLC25A37, PACS2, AHDC1, TMEM80, NADSYN1, MATCAP1, UNC13D, ZMIZ2
